# Breast MDA-MB-435 BTO:0001567 P001387

Organism: Homo sapiens
Source: Enrichr library ProteomicsDB 2020
Set type: proteins with high abundance in a cell line or tissue by mass spectrometry
Resource: https://www.proteomicsdb.org/

Genes (219):
ABCA13, ABHD14B, ABHD5, ACO1, ACOT7, ACTBL2, ADAT1, ADI1, AHCY, AHDC1, ALDOA, ANO1, ANXA5, ARHGAP1, ARHGAP39, ARHGDIA, ARPC4, ASAH1, ASPDH, ATOX1, ATP5MG, ATP6AP1, ATP6V1D, ATP6V1E1, BAHD1,
BARD1, BCOR, BNIP2, BTF3, C9orf43, CALU, CASZ1, CBFA2T2, CBR1, CBR3, CD44, CENPX, CFL1, CHP1, CMTM7, COX7A2, CSPG4, CSPP1, CTHRC1, CTTN, CUTA, CYP27A1, CYP4F22, DBI, DDOST,
DERL2, DHPS, DLD, DMD, DPM1, DPYSL2, EEF2, EIF4A1, EMP3, ENO1, EPC1, ETF1, EVI5, FAAP100, FABP7, FAHD1, FBXO11, FCER1G, GALNS, GAPDH, GNG12, GNPDA1, GOT1, GSTO1, GTF2IRD1,
HAPLN1, HIKESHI, HS1BP3, HSP90AB1, HSPA8, HSPD1, IL1RAP, ITGB8, KDELR2, KDM5A, KDM6A, LAMP2, LARP6, LATS1, LDHA, LDHB, LGALS1, LGALS3, LMTK2, LPCAT2, LYST, MAGEA1, MANSC1, MANSC4, MAST2,
MBD4, MBLAC2, MDH1, MFF, MIMS1, MIMS2, MOCS2, MPDU1, MPP2, MREG, MSH5, MSRB2, MTAP, NAMPT, NARF, NDEL1, NEB, NRM, NUDT21, OSBPL1A, PCNX3, PDCD10, PDCD6, PDGFRB, PDSS1,
PFDN2, PFDN4, PFN1, PGK1, PHF12, PHF21A, PHLDA2, PLOD3, PLP2, PLXNA2, POLI, POP1, PPM1F, PPP1R14B, PRDX3, PSME3, PXMP4, PYGB, QDPR, RAB1B, RAB27A, RAB28, RAB38, RAB39A, RAB5C,
RAB7A, REST, REXO2, RGL2, RPL38, RPN1, RYR1, S100A1, S100B, SCG2, SDCBP, SEC61G, SENP6, SEPTIN11, SERPINH1, SIK2, SIRT6, SLC1A4, SLC25A11, SLC25A5, SLC25A6, SNX12, SNX14, SNX3, SPC25,
SREBF2, SRPRB, SS18L2, ST3GAL4, STARD13, STX10, STX7, SYNGR1, TBC1D8B, TBCA, TBX3, TFG, THAP2, THEM4, TIMM8A, TIMMDC1, TKT, TMCO1, TMCO4, TMEM109, TMEM223, TMX4, TNRC18, TNRC6C, TOMM7,
TPCN1, TPI1, TRERF1, TRIM4, TTC21B, TTL, TUBB, TUBB4A, TUFM, TWF2, TXNDC5, UBE2H, UPP1, UQCR11, USP40, VAT1, YWHAE, ZBTB2, ZNF292
